Organism: Homo sapiens
Source: Gene Ontology annotations
Aspect: biological process
Evidence codes: IEA electronic annotation

Genes annotated directly (2):
- ASS1 (argininosuccinate synthase 1): involved in, IEA
- LCN2 (lipocalin 2): involved in, IEA

Further genes annotated to more specific terms (1):
CERS1

GO term: response to mycotoxin
Any process that results in a change in state or activity of a cell or an organism (in terms of movement, secretion, enzyme production, gene expression, etc.) as a result of a mycotoxin stimulus. A mycotoxin is a toxic chemical substance produced by fungi.
Identifier: GO:0010046
Parent terms: is a response to toxic substance
Child terms with annotated genes: cellular response to mycotoxin (1)
